Organism: Mus musculus
Source: Gene Ontology annotations
Aspect: cellular component
Evidence codes: IBA biological aspect of ancestor; IDA direct assay; IEA electronic annotation; IMP mutant phenotype; ISO sequence orthology

Genes annotated directly (11):
- Abi1 (abl interactor 1): part of, IDA PMID:12672821; IDA PMID:26428302; IBA; IEA; 1 more
- Abi2 (abl interactor 2): part of, IBA; ISO
- Abi3 (ABI family member 3): part of, IDA PMID:26428302; IBA; IEA; ISO
- Brk1: part of, IEA; IBA; ISO
- Cyfip1 (cytoplasmic FMR1 interacting protein 1): part of, IBA; IEA; ISO
- Cyfip2 (cytoplasmic FMR1 interacting protein 2): part of, IDA PMID:26428302; IEA; ISO
- Nckap1 (NCK-associated protein 1): part of, IBA; IEA; ISO
- Nckap1l (NCK associated protein 1 like): part of, IMP PMID:19015308; IBA; IEA; ISO
- Wasf1 (WASP family, member 1): part of, IBA; IEA; ISO
- Wasf2 (WASP family, member 2): part of, IDA PMID:26428302; IBA; IEA; ISO
- Wasf3 (WASP family, member 3): part of, IBA

GO term: SCAR complex
A pentameric complex that includes orthologues of human PIR121, Nap1, Abi, SCAR, and HSPC300 and regulates actin polymerization and/or depolymerization through small GTPase mediated signal transduction.
Identifier: GO:0031209
Synonyms: WAVE complex; WAVE regulatory complex
Parent terms: is a protein-containing complex; part of cytoplasm
